Abnormal Basisphenoid Bone Morphology MP:0000106
Mus musculus, Enrichr library MGI Mammalian Phenotype Level 4 2024

Set type: genes associated with a phenotype
Resource: http://www.informatics.jax.org/

Genes (28):
Arl6 Hoxa2 Dlx6 Eya1 Rpgrip1l Dlx5 Fgfr1 Zeb1 Sp3 Baiap2 Bmp7 Otx2 Ltbp3 Gli2 Prtg Ptch1 Gas1 Foxc2 Crkl Tmem107 Bmper Nkx3-2 Dlx2 Fgfr2 Ednra
Gli3 Foxn3 Disp1
